GO term: T cell chemotaxis
Species: Mus musculus
Database: Gene Ontology annotations
Description: The directed movement of a T cell in response to an external stimulus. A T cell is a type of lymphocyte whose defining characteristic is the expression of a T cell receptor complex.
Identifier: GO:0010818
Synonyms: T-cell chemotaxis
Parent terms: is a lymphocyte chemotaxis; is a T cell migration
Child terms with annotated genes: T-helper 17 cell chemotaxis (1)
Aspect: biological process
Evidence codes: IBA biological aspect of ancestor; IDA direct assay; IEA electronic annotation; IMP mutant phenotype; ISO sequence orthology; ISS sequence or structural similarity

Genes annotated directly (9):
- Ccl26 (C-C motif chemokine ligand 26): involved in, ISO
- Ccl3 (C-C motif chemokine ligand 3): involved in, ISS
- Cxcl10 (C-X-C motif chemokine ligand 10): involved in, IEA; ISO
- Cxcl12 (C-X-C motif chemokine ligand 12): involved in, ISO
- Cxcl16 (C-X-C motif chemokine ligand 16): involved in, IDA PMID:11017100; IBA
- Cxcr3 (C-X-C motif chemokine receptor 3): involved in, ISO; IEA
- Gpr183 (G protein-coupled receptor 183): involved in, IMP PMID:27147029
- Plec (plectin): involved in, IMP PMID:16344482
- Slc12a2 (solute carrier family 12, member 2): involved in, IMP (occurs in T cell; part of cellular response to chemokine) PMID:27400149; ISO

Further genes annotated to more specific terms (1):
Ccr2
